GO term: negative regulation of glycolytic process
Species: Danio rerio
Database: Gene Ontology annotations
Description: Any process that stops, prevents, or reduces the frequency, rate or extent of glycolysis.
Identifier: GO:0045820
Synonyms: down regulation of glycolysis; down-regulation of glycolysis; downregulation of glycolysis
Parent terms: is a regulation of glycolytic process; is a negative regulation of purine nucleotide catabolic process; is a negative regulation of carbohydrate metabolic process; is a negative regulation of ATP metabolic process
Regulates: negatively regulates glycolytic process
Aspect: biological process
Evidence codes: IBA biological aspect of ancestor

Genes annotated directly (2):
- tigara (TP53 induced glycolysis regulatory phosphatase a): involved in, IBA
- tigarb (TP53 induced glycolysis regulatory phosphatase b): involved in, IBA
